# Pre implantation embryo

Organism: Homo sapiens
Source: Harmonizome dataset WikiPathways Pathways 2024
Set type: pathway
Association: protein-pathway associations from curated pathways
Measurement: association by literature curation

Genes (58):
GATA2 SOX11 ZFP36L2 SOX8 BARX2 HNRNPAB CDH1 ESRRA LEUTX TBX3 ZAR1 ELAVL1 POU5F1 AQP3 DPPA3 AQP9 NLRP5 TPRX1 NANOGNB GATA3 ZFP36 KLF4 IRF4 ZSCAN4 MTA3
NANOG NR3C2 E2F5 MACROH2A2 TFAP2B CELF3 ZFP42 MOS SIX3 DPRX ATP1A1 MYBL1 DDIT3 ARGFX TEAD4 HMGA1 EGR1 DLX2 SOX2 KHSRP BATF3 FOSB TCF7L1 FOXD1 DNMT3L
NKX2-1 PADI6 CDX2 FOXQ1 SMARCA4 IRX5 PBX1 MXD1

Link: https://www.wikipathways.org/pathways/WP3527.html
